Organism: Gallus gallus
Source: Gene Ontology annotations
Aspect: biological process
Evidence codes: IEA electronic annotation

Genes annotated directly (1):
- INTS1 (integrator complex subunit 1): involved in, IEA

GO term: U2 snRNA 3'-end processing
Any process involved in forming the mature 3' end of a U2 snRNA molecule.
Identifier: GO:0034474
Synonyms: U2 snRNA 3' end processing
Parent terms: is a snRNA 3'-end processing
